# WDR77

Organism: Homo sapiens
Source: Enrichr library BioPlex 2017
Set type: proteins that physically interact with the named protein or belong to its complex
Resource: http://bioplex.hms.harvard.edu/

Genes (11):
- CCT6B (chaperonin containing TCP1 subunit 6B)
- CIRBP (cold inducible RNA binding protein)
- CCT6A (chaperonin containing TCP1 subunit 6A)
- LSM6 (LSM6 homolog, U6 small nuclear RNA and mRNA degradation associated)
- CCT7 (chaperonin containing TCP1 subunit 7)
- CCT4 (chaperonin containing TCP1 subunit 4)
- SNRPN (small nuclear ribonucleoprotein polypeptide N)
- CCT3 (chaperonin containing TCP1 subunit 3)
- CCT5 (chaperonin containing TCP1 subunit 5)
- CCT2 (chaperonin containing TCP1 subunit 2)
- TCP1 (t-complex 1)
